Organism: Xenopus tropicalis
Source: Alliance of Genome Resources disease annotations
Evidence codes: IEA electronic annotation

Associated genes (21):
- ngfr (nerve growth factor receptor): marker via orthology, IEA based on NGFR (Hsa)
- apcs.3 (amyloid P component, serum gene 1): marker via orthology, IEA based on CRP (Hsa)
- nlrp12 (NACHT, LRR and PYD domains-containing protein 12): implicated via orthology, IEA based on NLRP3 (Hsa)
- adrb2 (adrenoceptor beta 2): implicated via orthology, IEA based on ADRB2 (Hsa)
- crp.1 (C-reactive protein, pentraxin-related, gene 1): marker via orthology, IEA based on CRP (Hsa)
- LOC108644478 (NACHT, LRR and PYD domains-containing protein 14): implicated via orthology, IEA based on NLRP3 (Hsa)
- sod2 (superoxide dismutase 2): marker via orthology, IEA based on SOD2 (Hsa)
- bdnf (brain-derived neurotrophic factor): marker via orthology, IEA based on BDNF (Hsa)
- ptpn22 (protein tyrosine phosphatase non-receptor type 22): implicated via orthology, IEA based on PTPN22 (Hsa)
- ccr2 (chemokine (C-C motif) receptor 2): marker via orthology, IEA based on CCR3 (Hsa) | implicated via orthology, IEA based on CCR5 (Hsa); IEA based on CCR2 (Hsa)
- gstm1 (glutathione S-transferase mu 1): implicated via orthology, IEA based on GSTM1 (Hsa)
- ltc4s (leukotriene C4 synthase, gene 1): implicated via orthology, IEA based on LTC4S (Hsa)
- f2 (coagulation factor II, thrombin): marker via orthology, IEA based on F2 (Hsa)
- LOC100496716 (interleukin-18): marker via orthology, IEA based on IL18 (Hsa)
- mhc2-dab (major histocompatibility complex, class II, DA beta): implicated via orthology, IEA based on HLA-DRB1 (Hsa)
- crp.2 (C-reactive protein, pentraxin-related, gene 2): marker via orthology, IEA based on CRP (Hsa)
- ltc4s.2 (leukotriene C4 synthase, gene 2): implicated via orthology, IEA based on LTC4S (Hsa)
- apcs.2 (amyloid P component, serum, gene 2): marker via orthology, IEA based on CRP (Hsa)
- nlrp3l (NACHT, LRR and PYD domains-containing protein 3 like): implicated via orthology, IEA based on NLRP3 (Hsa)
- LOC100491706 (NACHT, LRR and PYD domains-containing protein 14): implicated via orthology, IEA based on NLRP3 (Hsa)
- il18 (interleukin 18 gene 1): marker via orthology, IEA based on IL18 (Hsa)

Further genes annotated to more specific terms (35):
mhc1-uda, mhc1-uba13.5, mhc1-uba13.3, LOC101734387, nlrc4, adgre5, mhc1-uba2.2, mhc1-uaa, mhc1-uba7.5, mhc1-uba13.2, mhc1-uba15, mhc1-uba6, mhc1-uba12, azgp1 (provisional), mhc1-uba16, mhc1-uba7.2, mhc1-uba14, mhc1-uba16.2, mhc1-uba4, plcg2, LOC100486737, mr1l, mhc1-uba5, LOC100493406, mhc1-uca,
mhc1-uba13.4, mhc1-uba13, LOC100490728, mhc1-uba16.3, mhc1-uba16.4, mhc1-uba1.2, mhc1-uba7.6, mhc1-uba7.3, mhc1-uba7.4, mhc1-uba2

Disease: urticaria
A skin disease characterized by skin rash notable for pale red, raised and itchy bumps, located in the upper dermis.
Identifier: DOID:1555
Synonyms: Hives; urticarias
Parent terms: is a Immediate Hypersensitivity; is a vascular skin disease
Child terms with annotated genes: Muckle-Wells syndrome (4); physical urticaria (1); familial cold autoinflammatory syndrome (8); familial cold autoinflammatory syndrome 3 (1); Melkersson-Rosenthal syndrome (30)
